Organism: Drosophila melanogaster
Source: Alliance of Genome Resources curated wild-type expression

Genes expressed here (1):
- amn (amnesiac): (third instar larval stage, in situ reporter)

Structure: DL fascicle
Dorsalmost lateral longitudinal fascicle of the larval ventral nerve cord (Landgraf et al., 2003).
Identifier: FBbt:00015900
Synonyms: D2 fascicle; DL tract; dorsal lateral tract; dorsolateral fascicle; dorsolateral longitudinal tract
Parent terms: is a lateral longitudinal fascicle
